Organism: Caenorhabditis elegans
Source: WormEnrichr library GO Molecular Function GeneRIF Predicted zscore
Set type: genes predicted for the term from their co-expression with genes already linked to it

Genes (200):
let-418, ssl-1, gsox-1, rbr-2, tam-1, Y39G10AR.11, sax-2, taf-1, tlk-1, isw-1, cam-1, rbc-2, nlr-1, ing-3, ama-1, bltp-2, cnk-1, chd-7, spt-5, smc-4, trpp-9, F46H5.4, mes-4, csk-1, hcp-1,
pqn-41, lin-13, pqe-1, baz-2, gex-3, sma-1, scc-2, apr-1, efn-4, wnk-1, let-363, mcd-1, arid-1, unc-26, swsn-4, npp-6, smc-3, apc-17, hcp-6, pbrm-1, mab-20, magi-1, sur-2, spc-1, evl-14,
hecd-1, sup-17, gex-2, smk-1, pis-1, let-526, pqn-59, kin-4, W05H9.2, C32D5.10, scc-3, zyg-9, nfi-1, tim-1, cip-2A, Y50D7A.8, xpo-1, mel-11, pqn-65, lin-49, let-711, sop-3, lin-36, hmp-1, mtm-3,
Y48G1C.8, dgk-4, pole-1, jmjd-2, dpy-28, F54B3.1, pig-1, him-1, mbk-2, dip-2, lex-1, rin-1, depd-5, F12F6.1, cfp-1, par-3, brf-1, coh-1, eel-1, sas-1, npp-10, sax-7, C50B6.3, npp-14, T24B8.7,
citk-1, prp-8, sax-3, snrp-200, ppm-1.D, magu-1, hmp-2, lst-6, W04A8.6, set-16, ani-1, rpi-2, tol-1, sin-3, plx-1, scc-1, ptp-3, gon-4, spr-5, npp-3, top-2, nurf-1, ulp-2, tra-2, cnt-2,
cmtr-1, unc-40, sftb-1, swsn-7, pqn-87, dpy-21, cdh-4, mask-1, snpc-4, cls-3, hrpu-1, hrpr-1, rig-4, aspm-1, vab-1, srgp-1, ubr-5, lat-1, chd-3, egl-27, C50F2.2, gei-8, met-2, cdc-25.2, M04F3.5,
C06B8.7, ten-1, cbp-1, apc-1, let-765, trr-1, Y77E11A.7, phkb-1, phf-10, rgr-1, sam-10, sumv-1, citk-2, noca-1, dcap-2, nmy-2, icp-1, tres-1, ZK688.5, ceh-44, atm-1, npp-21, zfp-1, sdc-1, spat-3,
mel-28, B0511.12, fnip-2, mrck-1, src-1, sdc-3, klp-19, gcn-2, maco-1, mep-1, capg-1, emb-5, attf-3, cpsf-1, vps-50, Y38C1BA.1, Y53F4B.9, mig-38, Y79H2A.3, taf-2, ccr-4, soap-1, snf-6, rrf-3, unc-71

Set: microtubule binding (GO:0008017)
